Organism: Homo sapiens
Source: Gene Ontology annotations
Aspect: biological process
Evidence codes: IEA electronic annotation; ISS sequence or structural similarity

Genes annotated directly (3):
- GSK3A (glycogen synthase kinase 3 alpha): involved in, ISS; IEA
- MIR199A1 (microRNA 199a-1): involved in, ISS
- MIR199B (microRNA 199b): involved in, ISS

Genes annotated directly: involved in, IEA (10):
- CAV3 (caveolin 3)
- YY1 (YY1 transcription factor)
- FOXP1 (forkhead box P1)
- TOMM70 (translocase of outer mitochondrial membrane 70)
- CTDP1 (CTD phosphatase 1)
- RGS4 (regulator of G protein signaling 4)
- PAK1 (p21 (RAC1) activated kinase 1)
- PPARA (peroxisome proliferator activated receptor alpha)
- G6PD (glucose-6-phosphate dehydrogenase)
- RGS2 (regulator of G protein signaling 2)

GO term: negative regulation of cell growth involved in cardiac muscle cell development
Any process that decreases the rate, frequency, or extent of the growth of a cardiac muscle cell, where growth contributes to the progression of the cell over time from its initial formation to its mature state.
Identifier: GO:0061052
Parent terms: is a negative regulation of cardiac muscle hypertrophy; is a negative regulation of cell growth; is a negative regulation of striated muscle cell differentiation; is a negative regulation of cardiac muscle tissue growth; is a regulation of cell growth involved in cardiac muscle cell development
Regulates: negatively regulates cell growth involved in cardiac muscle cell development
